Organism: Mus musculus
Source: Gene Ontology annotations
Aspect: biological process
Evidence codes: IMP mutant phenotype; ISO sequence orthology

Genes annotated directly (5):
- Adgrg1 (adhesion G protein-coupled receptor G1): involved in, IMP PMID:18509043
- Gli3 (GLI-Kruppel family member GLI3): acts upstream of or within, IMP (occurs in cerebral cortex) PMID:9232833
- P2ry12 (purinergic receptor P2Y, G-protein coupled 12): involved in, ISO
- Rtn4 (reticulon 4): involved in, IMP PMID:20093372
- Wdr47 (WD repeat domain 47): acts upstream of or within, IMP (occurs in pyramidal neuron) PMID:29078390

Further genes annotated to more specific terms (26):
- Adat2 (adenosine deaminase, tRNA-specific 2)
- Adat3 (adenosine deaminase, tRNA-specific 3)
- Bmerb1 (bMERB domain containing 1)
- Cdk5 (cyclin dependent kinase 5)
- Cdk5r1 (cyclin dependent kinase 5, regulatory subunit 1)
- Cdk5r2 (cyclin dependent kinase 5, regulatory subunit 2)
- Col3a1 (collagen, type III, alpha 1)
- Ctnnb1 (catenin beta 1)
- Dab1 (disabled 1)
- Dab2ip (disabled 2 interacting protein)
- Dcx (doublecortin)
- Disc1 (disrupted in schizophrenia 1)
- Foxg1 (forkhead box G1)
- Lamb1 (laminin B1)
- Lrp8 (low density lipoprotein receptor-related protein 8, apolipoprotein e receptor)
- Mboat7 (membrane bound O-acyltransferase domain containing 7)
- Nr2e1 (nuclear receptor subfamily 2, group E, member 1)
- Pafah1b1 (platelet-activating factor acetylhydrolase, isoform 1b, subunit 1)
- Reln (reelin)
- Socs7 (suppressor of cytokine signaling 7)
- Srgap2 (SLIT-ROBO Rho GTPase activating protein 2)
- Sun1 (Sad1 and UNC84 domain containing 1)
- Sun2 (Sad1 and UNC84 domain containing 2)
- Syne2 (spectrin repeat containing, nuclear envelope 2)
- Ulk4 (unc-51-like kinase 4)
- Zmiz1 (zinc finger, MIZ-type containing 1)

GO term: cerebral cortex radial glia-guided migration
The radial migration of neuronal or glial precursor cells along radial glial cells during the development of the cerebral cortex.
Identifier: GO:0021801
Synonyms: cerebral cortex radial glia guided migration; cerebral cortex radial glia-dependent cell migration
Parent terms: is a cerebral cortex radially oriented cell migration; is a telencephalon glial cell migration
Child terms with annotated genes: neuronal-glial interaction involved in cerebral cortex radial glia guided migration (2); cell motility involved in cerebral cortex radial glia guided migration (5); layer formation in cerebral cortex (17); pyramidal neuron migration to cerebral cortex (5)
